# MP:0008682 decreased interleukin-17 secretion

Organism: Mus musculus
Source: Enrichr library MGI Mammalian Phenotype 2017
Set type: genes associated with a phenotype

Genes (17):
- Batf (basic leucine zipper transcription factor, ATF-like)
- Il17ra (interleukin 17 receptor A)
- Nfil3 (nuclear factor, interleukin 3, regulated)
- Nlrp10 (NLR family, pyrin domain containing 10)
- Prkcq (protein kinase C, theta)
- Ltbr (lymphotoxin B receptor)
- Rftn1 (raftlin lipid raft linker 1)
- Itgax (integrin alpha X)
- Col10a1 (collagen, type X, alpha 1)
- Il12b (interleukin 12b)
- Il6 (interleukin 6)
- Clec4n (C-type lectin domain family 4, member n)
- Tnfsf13 (tumor necrosis factor (ligand) superfamily, member 13)
- Il21r (interleukin 21 receptor)
- Il17rb (interleukin 17 receptor B)
- Map4k3 (mitogen-activated protein kinase kinase kinase kinase 3)
- Cd274 (CD274 antigen)
